Organism: Homo sapiens
Source: Enrichr library BioPlex 2017
Set type: proteins that physically interact with the named protein or belong to its complex
Resource: http://bioplex.hms.harvard.edu/

Genes (34):
- ANGEL2 (angel homolog 2)
- ESRP2 (epithelial splicing regulatory protein 2)
- GSTM3 (glutathione S-transferase mu 3)
- HDAC3 (histone deacetylase 3)
- HOMER3 (homer scaffold protein 3)
- IL36RN (interleukin 36 receptor antagonist)
- JMJD4 (jumonji domain containing 4)
- LIMK2 (LIM domain kinase 2)
- MBNL2 (muscleblind like splicing regulator 2)
- MCM9 (minichromosome maintenance 9 homologous recombination repair factor)
- MINDY3 (MINDY lysine 48 deubiquitinase 3)
- MINPP1 (multiple inositol-polyphosphate phosphatase 1)
- N4BP2L2 (NEDD4 binding protein 2 like 2)
- NCOR1 (nuclear receptor corepressor 1)
- NSUN5 (NOP2/Sun RNA methyltransferase 5)
- PAF1 (PAF1 component of Paf1/RNA polymerase II complex)
- PDIA6 (protein disulfide isomerase family A member 6)
- PHYHD1 (phytanoyl-CoA dioxygenase domain containing 1)
- PJA1 (praja ring finger ubiquitin ligase 1)
- PPHLN1 (periphilin 1)
- QKI (QKI, KH domain containing RNA binding)
- RAVER1 (ribonucleoprotein, PTB binding 1)
- RAVER2 (ribonucleoprotein, PTB binding 2)
- RCN1 (reticulocalbin 1)
- RNF40 (ring finger protein 40)
- SAMD11 (sterile alpha motif domain containing 11)
- SETD2 (SET domain containing 2, histone lysine methyltransferase)
- TASOR (transcription activation suppressor)
- TASOR2 (transcription activation suppressor family member 2)
- TBX3 (T-box transcription factor 3)
- TMCC2 (transmembrane and coiled-coil domain family 2)
- UBR5 (ubiquitin protein ligase E3 component n-recognin 5)
- WDR33 (WD repeat domain 33)
- ZFHX4 (zinc finger homeobox 4)

Gene list: HNRPLL
